GO term: Weibel-Palade body
Species: Homo sapiens
Database: Gene Ontology annotations
Description: A large, elongated, rod-shaped secretory granule characteristic of vascular endothelial cells that contain a number of structurally and functionally distinct proteins, of which the best characterized are von Willebrand factor (VWF) and P-selectin. Weibel-Palade bodies are formed from the trans-Golgi network in a process that depends on VWF, which is densely packed in a highly organized manner, and on coat proteins that remain associated with the granules. Upon cell stimulation, regulated exocytosis releases the contained proteins to the cell surface, where they act in the recruitment of platelets and leukocytes and in inflammatory and vasoactive responses.
Identifier: GO:0033093
Parent terms: is a clathrin-coated vesicle; is a secretory granule
Aspect: cellular component
Evidence codes: IDA direct assay; IEA electronic annotation

Genes annotated directly (6):
- APOLD1 (apolipoprotein L domain containing 1): located in, IDA PMID:35638551
- CRACR2A (calcium release activated channel regulator 2A): located in, IDA PMID:31092558
- ECE1 (endothelin converting enzyme 1): located in, IDA PMID:9710124
- EDN1 (endothelin 1): located in, IEA
- UNC13D (unc-13 homolog D): located in, IDA PMID:22899725
- VWF (von Willebrand factor): located in, IDA PMID:3082891; IDA PMID:3087627; IEA
